cataract 1 multiple types
Mus musculus, Rat Genome Database disease ontology annotations

A cataract that has material basis in heterozygous mutation in the gene encoding the alpha-8 subunit of the gap junction protein (GJA8) on chromosome 1q21.

Identifier: DOID:0110231
Synonyms: CAE1; CATARACT 1, MULTIPLE TYPES, WITH OR WITHOUT MICROCORNEA; Cataract, Duffy-Linked; Cataract, Zonular Pulverulent 1; CTRCT1; CZP
Parent terms: is a autosomal dominant disease; is a cataract
Evidence codes: IAGP association of genotype and phenotype; ISO sequence orthology

Genes annotated directly (1):
- Gja8 (gap junction protein, alpha 8): IAGP from MouseDO; ISO from CTD; ISO from OMIM; 2 more
